# vacuole

Organism: Homo sapiens
Source: Gene Ontology annotations
Aspect: cellular component
Further genes annotated only to more specific terms: 888
Evidence codes: IBA biological aspect of ancestor; IDA direct assay; IEA electronic annotation; IMP mutant phenotype; TAS traceable author statement

A closed structure, found only in eukaryotic cells, that is completely surrounded by unit membrane and contains liquid material. Cells contain one or several vacuoles, that may have different functions from each other. Vacuoles have a diverse array of functions. They can act as a storage organelle for nutrients or waste products, as a degradative compartment, as a cost-effective way of increasing cell size, and as a homeostatic regulator controlling both turgor pressure and pH of the cytosol.

Genes annotated directly (6):
- STX4 (syntaxin 4): located in, TAS PMID:16339081
- NAGLU (N-acetyl-alpha-glucosaminidase): is active in, IBA; IEA
- SLC11A2 (solute carrier family 11 member 2): located in, IMP PMID:17932044
- CD74 (CD74 molecule): located in, IDA PMID:19849849
- RAB29 (RAB29, member RAS oncogene family): located in, IDA (part of macrophage; existence overlaps response to bacterium) PMID:22042847; IEA
- STX3 (syntaxin 3): located in, TAS PMID:16339081

Genes annotated directly: is active in, IBA (12):
CTSF, CTSH, CTSK, CTSL, CTSO, CTSS, CTSV, CTSW, CTSZ, GGH, TINAG, TINAGL1

Genes annotated directly: located in, IEA (6):
MST1R RB1CC1 VMA22 CPA2 MFSD8 ATP6V1A

Identifier: GO:0005773
Parent terms: is a intracellular membrane-bounded organelle; part of cytoplasm
Child terms with annotated genes: storage vacuole (2); lytic vacuole (816); vacuolar membrane (527); vacuolar lumen (179); autophagosome (130); acrosomal matrix (4)
